GO term: protein-cysteine S-stearoyltransferase activity
Species: Danio rerio
Database: Gene Ontology annotations
Description: Catalysis of the transfer of a stearoyl (systematic name, octadecanoyl) group to a sulfur atom on the cysteine of a protein molecule, in the reaction: octadecanoyl-CoA + L-cysteinyl-[protein] = CoA + S-octadecanoyl-L-cysteinyl-[protein].
Identifier: GO:0140439
Parent terms: is a protein-cysteine S-acyltransferase activity
Aspect: molecular function
Evidence codes: IC inferred by curator; IEA electronic annotation; ISS sequence or structural similarity

Genes annotated directly (2):
- zdhhc3a (zDHHC palmitoyltransferase 3a): enables, IC PMID:28167757; IEA
- zdhhc7 (zDHHC palmitoyltransferase 7): enables, IC PMID:28167757; IEA

Genes annotated directly: enables, ISS; IEA (4):
- zdhhc17 (zDHHC palmitoyltransferase 17)
- zdhhc2 (zDHHC palmitoyltransferase 2)
- zdhhc20a (zDHHC palmitoyltransferase 20a)
- zdhhc6 (zDHHC palmitoyltransferase 6)
